ZNF391 (zinc finger protein 391)
Homo sapiens, ChEA3, ARCHS4 co-expression library

Content: the 300 genes whose expression follows the factor's most closely across public RNA-seq samples

Co-expressed genes (300):
TXNDC8, PELI2, FOSL1P1, RHOQ, TAF9B, RPL30P9, OR4A46P, ZNF736P6Y, BCL11A, ATG4D, RPL23AP76, EIF2AP4, THAP12P6, EXOC3L2, GMPS, FEM1AP2, OR8J1, POC5, TRMT1L, XPO1, GAR1, MTND3P10, SLC25A41, RPL7AP7, ZKSCAN2,
OR52M2P, DDX42, ADO, DEFB107B, KLK9, PUM2, HTR3E, SLC39A11, GTF2F2P2, FBXO38, DCAF16, SMARCC1, LNPK, DNAJA1P4, FABP5P6, SLBP, MGAT4EP, VWDE, USP29, THOC2, HMGN1P30, CNOT4P1, SEH1L, ZNF708, FAM106A,
YY1P2, MIB1, BCL2L2-PABPN1, CNN2P3, L3MBTL1, ZNF736P1Y, CADPS2, SCN11A, TERF1P1, LANCL1, TMPRSS7, MAP2K4P1, CTPS2, MRPS10, OR2T7, OXR1, EHBP1L1, TLN1, SULT1C5P, RANBP10, RMI2, WEE1, LYRM4, MTND5P27, HNRNPA1,
OGFR, YIPF1, MVP, UBE2Q2P10, SRP9, GNAI2, PPP1R36, ZNF322, LRP10, SDF4, PTPN2, ZNF681, STAT6, EFHD2, CYBA, LAMP1, OAZ1, SBNO2, ZNF273, WDR1, ZBTB7B, ESD, GNB2, PPP1R18, SERPINB10,
HMGN2P22, HDAC2, FANCL, RPL7P35, NANOG, RCN2, RXRA, MS4A4E, SINHCAF, CCL15, PPP1R9B, ABHD17A, AASDHPPT, LSM12, SUN2, CHRNA5, KLF13, NUCB1, NOCT, AKT1, OR11M1P, CHPF2, RAB5C, TNIP1, MGAT4B,
ANXA11, ARAP1, RAPGEF1, MGAT1, CHMP4B, TCIRG1, PLEKHM2, TLE5, CENPB, HLA-A, BOLA3P4, MYO9B, ACP7, MTCO3P23, TMEM259, WDR81, ZNF680, ZNF677, MYH9, VASP, ZNF85, GRN, LRRN1, ATXN7L1, ZMYM4,
U2SURP, ARL11, ZNF738, NREP, NDUFA5P3, CEBPB, MAPKAPK2, STMND1, CFAP97, EHD1, CXADR, HFM1, CIBAR1, TNFRSF14, FBRS, ZNF280C, EME1, ARPC4, PCDHA9, RPS6KA4, ZNF483, INF2, RBM28, ZYX, CSK,
GRK2, FLII, DZIP3, MOGS, INPPL1, FURIN, SUMO2, SYNJ2BP, ARPC1B, FAM221B, SLC60A2, SH3BP5L, ESRRA, BCL3, RAB35, MAN2B1, ZNF671, ECT2, FKTN, FNBP1L, ISY1-RAB43, ZNF876P, PGAP6, MAP3K11, CYP1D1P,
FOSL2, SZRD1, GRINA, ZNF33A, ZBTB8A, EFCAB6, DNAJC5, TGFB1, DNM2, PACSIN2, PNPLA6, NAE1, NIBAN2, RAB1B, LASP1, NAPA, FBXW5, TRIM25, ABHD12B, SEPTIN9, PLEKHO2, CCDC90B, TBCAP3, ABI2, DBNL,
USP44, CCDC138, RAB18, ZC3H11A, ZMAT5, KCNK18, CAPZB, ZBTB8B, TMBIM1, PPP6R1, MTND5P28, ICA1, ZNF667, SSBP2, ARHGDIA, RNH1, ADGRE5, KIAA1958, SQOR, SRSF12, ZIC3, TMX1, MINK1, PHF6, SH2D6,
MSN, APH1A, TADA1, PACRGL, BEX4, UPF1, PLXNB2, ANKRD20A11P, MAPK1IP1L, CORO1B, ITGB2, EEF1D, CTCFL, MCL1, ZNF774, CTSA, HLA-E, PSMD10, ESCO1, PRKCD, LRIF1, SLC38A10, GUSBP3, ANKRD20A19P, ELF4,
CTDSP1, ZBTB11, ORC4, TMEM78, TLE4, MORF4L1, CASP1, TET1, CSMD3, LMF2, CAPNS1, STK10, CIC, ZNF382, TAGLN2, CSNK1G2, HCK, ZNF254, LINC02210, ATXN7L3, RALY, PPP1R12C, MSH2, GHRHR, NR1H2
